Organism: Dictyostelium discoideum
Source: Gene Ontology annotations
Aspect: biological process
Evidence codes: IBA biological aspect of ancestor; IDA direct assay

Genes annotated directly (4):
- exo1 (5'3'-exonuclease N- and I-domain-containing protein): involved in, IBA
- adprt1A (NAD+ ADP-ribosyltransferase): involved in, IDA PMID:28252050
- DDB_G0281151 (5'3'-exonuclease N- and I-domain-containing protein): involved in, IBA
- DDB_G0267556 (CHR group protein): involved in, IBA

Further genes annotated to more specific terms (2):
DDB_G0279107, DDB_G0291466

GO term: DNA double-strand break processing
The 5' to 3' exonucleolytic resection of the DNA at the site of the break to form a 3' single-strand DNA overhang.
Identifier: GO:0000729
Parent terms: is a DNA metabolic process; part of double-strand break repair
Child terms with annotated genes: DNA double-strand break processing involved in repair via single-strand annealing (2)
